# TG(16:1(9Z)/18:2(9Z,12Z)/20:5(5Z,8Z,11Z,14Z,17Z))

Organism: Homo sapiens
Source: Harmonizome dataset HMDB Metabolites of Enzymes
Set type: metabolite
Association: protein-metabolite associations by manual literature curation
Measurement: association by literature curation

Genes (34):
- APOA1 (apolipoprotein A1)
- APOA4 (apolipoprotein A4)
- APOA5 (apolipoprotein A5)
- APOB (apolipoprotein B)
- APOC3 (apolipoprotein C3)
- APOE (apolipoprotein E)
- CD36 (CD36 molecule (CD36 blood group))
- CEL (carboxyl ester lipase)
- CES1 (carboxylesterase 1)
- CETP (cholesteryl ester transfer protein)
- CPT1A (carnitine palmitoyltransferase 1A)
- CPT1B (carnitine palmitoyltransferase 1B)
- CPT2 (carnitine palmitoyltransferase 2)
- DGAT1 (diacylglycerol O-acyltransferase 1)
- DGAT2 (diacylglycerol O-acyltransferase 2)
- LIPA (lipase A, lysosomal acid type)
- LIPC (lipase C, hepatic type)
- LIPE (lipase E, hormone sensitive type)
- LIPF (lipase F, gastric type)
- LIPG (lipase G, endothelial type)
- LPL (lipoprotein lipase)
- MGLL (monoglyceride lipase)
- MOGAT1 (monoacylglycerol O-acyltransferase 1)
- MOGAT2 (monoacylglycerol O-acyltransferase 2)
- MOGAT3 (monoacylglycerol O-acyltransferase 3)
- MTTP (microsomal triglyceride transfer protein)
- P4HB (prolyl 4-hydroxylase subunit beta)
- PLB1 (phospholipase B1)
- PNLIP (pancreatic lipase)
- PNLIPRP1 (pancreatic lipase related protein 1)
- PNLIPRP2 (pancreatic lipase related protein 2 (gene/pseudogene))
- PNPLA3 (patatin like domain 3, 1-acylglycerol-3-phosphate O-acyltransferase)
- PNPLA4 (patatin like domain 4, phospholipase and triacylglycerol lipase)
- SLC27A1 (solute carrier family 27 member 1)

Link: http://www.hmdb.ca/metabolites/HMDB48761
